Organism: Homo sapiens
Source: Gene Ontology annotations
Aspect: molecular function
Evidence codes: IBA biological aspect of ancestor; IDA direct assay; IEA electronic annotation; ISS sequence or structural similarity; NAS non-traceable author statement

Genes annotated directly (8):
- A8MVJ9: enables, IBA
- AIFM1 (apoptosis inducing factor mitochondria associated 1): enables, ISS
- APLF (aprataxin and PNKP like factor): enables, IDA PMID:18172500; IDA PMID:21211721; IDA PMID:30104678
- HPF1 (histone PARylation factor 1): enables, IBA
- MARCHF6-DT (MARCHF6 divergent transcript): enables, IDA PMID:35219381
- PARP2 (poly(ADP-ribose) polymerase 2): enables, IDA PMID:30104678
- RNF146 (ring finger protein 146): enables, IDA PMID:21478859; IEA; IBA
- XRCC1 (X-ray repair cross complementing 1): enables, IDA PMID:14500814; IDA PMID:34811483

Complexes and other annotated entities (1):
- XRCC1 DNA repair complex: enables, NAS PMID:33087283

GO term: poly-ADP-D-ribose binding
Binding to polymeric ADP-D-ribose, a polymer that is composed of poly-ADP-D-ribose units linked through 1,2-glycosidic bonds at the ribose ring.
Identifier: GO:0072572
Synonyms: pADPr binding
Parent terms: is a carbohydrate derivative binding
